Organism: Drosophila melanogaster
Source: FlyBase phenotype annotations (phenotypic class, or the anatomical structure affected)

Genes whose perturbation gives this phenotype (8):
- ap (apterous): ap<KO1> (absent) PMID:37804590
- Cyfip (Cytoplasmic FMR1 interacting protein): Cyfip<I471V> PMID:37704042; Cyfip<P760L> PMID:37704042
- Eph (Eph receptor tyrosine kinase): Eph<x652> PMID:16613832; Eph<x652> (somatic clone) PMID:16613832
- fuss (fussel): fuss<Df(4)CORL> PMID:22874913
- mys (myospheroid): mys<1> (somatic clone) PMID:11672527
- Ptpmeg (Protein tyrosine phosphatase Meg): Ptpmeg<1> PMID:17138662
- robo3 (roundabout 3): robo3<1> PMID:16003521
- ssh (slingshot): ssh<1-11> (somatic clone) PMID:15572110; ssh<1-63> (somatic clone) PMID:15572110

Further genes annotated to more specific terms (33):
Nab2, Vap33, Tao, Ephrin, sgl, tum, PsGEF, CG32572, eas, Wnt5, Act5C, DAAM, inc, tap, CG3638, Ube3a, Dscam1, sle, Git, kis, twf, CG13377, dsh, drl, FoxP,
neur, Fmr1, Fas2, Sema5c, sick, Cdc42, dac, bun

Phenotype: vertical lobe of adult mushroom body
Bundle of Kenyon cell projections in the adult mushroom body that arises from the anterior end of the pedunculus (at the pedunculus divide) and projects dorsally (Ito et al., 2014).
Identifier: FBbt:00015407
Synonyms: adult dorsal lobe; dorsal lobe of adult mushroom body; vertical branch of adult mushroom body
Parent terms: is a mushroom body vertical lobe; part of lobe system of adult mushroom body
Child terms with annotated genes: adult mushroom body alpha'-lobe (9); adult mushroom body alpha-lobe (35)
